GO term: endocytic vesicle lumen
Species: Mus musculus
Database: Gene Ontology annotations
Description: The volume enclosed by the membrane of an endocytic vesicle.
Identifier: GO:0071682
Parent terms: is a intracellular organelle lumen; part of endocytic vesicle
Aspect: cellular component
Evidence codes: IEA electronic annotation; TAS traceable author statement

Genes annotated directly (3):
- Ftl1 (ferritin light polypeptide 1): located in, TAS
- Csf3 (colony stimulating factor 3 (granulocyte)): located in, TAS; IEA
- Fth1 (ferritin heavy polypeptide 1): located in, TAS
